Organism: Homo sapiens
Source: ChEA3 tissue library, endocrine glands
Content: genes co-expressed with the factor in samples of this tissue

Co-expressed genes (300):
GCC1 CHRM2 UTS2B ZNF584 NUCLEOLINP1 MTX1 CYP4F22 KCNC2 CTD-2301A4.1 GGTA1P ADGRG4 TBPL2 RP11-560G2.2 DCC RP11-69M1.3 CD2BP2 SLC38A9 LYSET SRRD USP38 CHL1 RP11-280O24.3 FAM174C B9D1 RP11-254B13.4
C4BPA RP11-606M12.1 GADD45G RP11-522B15.6 TACR2 RP11-745A24.2 P4HA3 ZDHHC12 CACNA1G ALDH8A1 SCML4 DUXAP7 VMAC HNRNPA1P40 SCHIP1 RP11-209A2.1 CTC-512J14.7 KLRG1 IL1RAP STAG1 ZNF492 TMPRSS3 ZNF90P1 DHRS7B WASL
TFIP11 TBC1D27P SYT9 WASH2P ZNF18 MSANTD1 GRIA3 GPR12 CACNB4 FAM180A CACNA1F MTCO1P14 GOLGA6L22 CD180 NUAK2 DCAKD PAG1 PITPNA NFKB1 TUBBP1 PIGW MRPL24 DHX29 SLC61A1 MYB
GFRAL PPP1R14A TLR6 CA14 CTD-2062F14.2 GMEB1 SMC5 OAS1 SLC23A3 WDR89 RFX2 DNASE1L3 RP11-382D8.5 CHEK2 COL21A1 B3GNT4 PHKG2 ZNF425 ZNF321P SEC14L3 ARMH4 RNASEH2C ENTREP3 RP11-404O13.4 CCDC157
MYOZ3 PPP2R1B ZFP36 CTD-2184D3.1 RP11-503N18.5 MYT1L HSD17B2 DPY19L2P2 ELOCP33 TNIP3 HDAC4 CXorf38 TRPM8 MRPS9 ZNF215 ATP1B4 MRPL14 RP11-386I23.1 ZNF660 DECR2 OPRK1 NDUFA8 MRE11 KIAA2012 NALF1
TMEM67 TP53I13 ZNF780A SAMD15 ZNF404 SYTL4 ATP7A RIMKLA MICOS13 RP11-353H3.1 RP11-465B22.3 NPAS3 BGN MIS12 GADL1 SYDE2 RP11-475C16.1 CCDC167 RPL29P19 TNFRSF17 CTD-2545G14.7 ICA1L DAMA-236L13.20 RINT1 SLC30A10
OSBPL6 ZNF684 CLDN12 PLEKHG2 DNAJC24 ZBED5 RTL8C STAC2 ACTG1P17 ARSB RAB33B GPRASP3 CHCHD3 RP11-124D2.7 NDUFAF3 SRD5A1 RP11-425L10.1 TRIM34 CREB5 RP11-848P1.9 AURKAIP1 NOTCH4 TMEM156 SYT17 CEP83
C4BPB RPS6KB1 RRN3P1 CORO7 COMMD3 TEDDM1 DADB-127H9.10 BCAR3 RIC3 SPAAR HSD3B7 FAM216A OSTC ASB18 COMMD3-BMI1 RP11-10O17.1 RPSAP75 AC073065.3 ACSS2 HFE RP11-134G8.6 IAPP DLEU1 TJAP1 ANKRD62
DGUOK SARDH ARMC10 EFCAB12 ZNF707 MINDY2 LYRM7 ZNF551 RALBP1 FAM204A RRM2 STAT1 NDN EIF4E2 SSR2 DLX6 POLN MORC3 NOM1 ZNF169 FLAD1 RIOK1 AMPD3 EPHA10 SLC25A33
GPRIN3 UFD1 RP3-370M22.8 ZNF385C H4C15 MTREX STON1 DDX11 TMEM115 CLSTN1 WEE1 CSNK2B GPATCH1 PSMA1 HDHD5 METTL8 FDPSP8 ZNF519 ZNF493 NGEF ZNF774 AC006386.1 AC012005.1 CDKL1 TOP1
PHF20 MTCO2P12 RP1-283E3.4 RPSAP15 CHERP PANK2 PER2 RNF125 TMIGD2 EXO5 RASL10B CCDC85C FKBP14 THUMPD1 RP11-402K9.1 ZEB1 ABCC9 MTHFD2L ZNF284 BCL2L15 ZNF264 POU5F1 IL11 CGRRF1 HMGB1P39
SPIDR ZNF440 RP5-994D16.11 HPSE NKAPD1 FAM220A ZNF175 HYLS1 FABP2 CMTM7 PLXDC1 KBTBD12 NSUN6 ETV3 CNPY4 TMEM182 ZNF845 RDH16 CCDC117 GABRA2 MTRNR2L7 GPALPP1 NSUN5P2 ANKRD30B AAR2

Transcription factor: KLF4 (KLF transcription factor 4)
